Factor: IRF4 (interferon regulatory factor 4) (part 1 of 7)
Species: Homo sapiens
Database: GTRD 20.06
Method: at least one ChIP-seq meta-cluster of the factor in the promoter, -1000 to +100 bp from the transcription start site

Bound genes (19012):
7SK, A1BG-AS1, A2M-AS1, A2ML1, AAAS, AACS, AADAT, AAGAB, AAK1, AAMDC, AAMP, AANAT, AAR2, AARS1, AARS2, AARSD1, AASDH, AASS, AATBC, AATF, ABCA1, ABCA11P, ABCA15P, ABCA17P, ABCA2,
ABCA3, ABCA4, ABCA5, ABCA6, ABCA7, ABCB1, ABCB10, ABCB6, ABCB7, ABCB8, ABCB9, ABCC1, ABCC10, ABCC11, ABCC12, ABCC3, ABCC4, ABCC5, ABCC5-AS1, ABCD1, ABCD2, ABCD3, ABCD4, ABCE1, ABCF1,
ABCF2, ABCF3, ABCG1, ABCG2, ABCG4, ABHD1, ABHD10, ABHD11, ABHD12, ABHD13, ABHD14A, ABHD14A-ACY1, ABHD14B, ABHD15, ABHD16A, ABHD17A, ABHD17B, ABHD18, ABHD2, ABHD3, ABHD4, ABHD5, ABHD6, ABHD8, ABI1,
ABI2, ABI3, ABI3BP, ABITRAM, ABL1, ABL2, ABLIM1, ABLIM2, ABLIM3, ABR, ABRAXAS1, ABRAXAS1P1, ABRAXAS2, ABT1, ABTB1, ABTB2, ABTB3, AC000372.1, AC000403.1, AC001226.1, AC002310.2, AC002310.4, AC002456.1, AC002470.1, AC002480.1,
AC003043.1, AC003092.1, AC003101.2, AC003102.1, AC003991.1, AC004053.1, AC004054.1, AC004069.1, AC004080.2, AC004156.1, AC004160.1, AC004223.2, AC004466.2, AC004471.1, AC004584.3, AC004771.3, AC004771.4, AC004803.1, AC004817.1, AC004817.3, AC004825.2, AC004832.4, AC004839.2, AC004854.2, AC004869.2,
AC004895.1, AC004908.2, AC005005.3, AC005034.3, AC005229.4, AC005256.1, AC005288.1, AC005307.1, AC005332.1, AC005332.4, AC005342.1, AC005381.1, AC005394.1, AC005479.2, AC005519.1, AC005523.1, AC005537.1, AC005540.1, AC005606.2, AC005609.4, AC005614.1, AC005618.1, AC005625.1, AC005696.1, AC005753.1,
AC005757.1, AC005759.1, AC005779.2, AC005785.1, AC005786.2, AC005884.2, AC005906.2, AC005912.2, AC005920.1, AC005920.4, AC005972.1, AC005972.3, AC006026.3, AC006058.3, AC006116.9, AC006159.1, AC006213.2, AC006238.1, AC006270.1, AC006299.1, AC006449.2, AC006449.6, AC006460.1, AC006483.2, AC006504.7,
AC006581.1, AC006581.2, AC006960.3, AC006974.1, AC007014.2, AC007029.1, AC007036.1, AC007099.2, AC007106.1, AC007250.1, AC007349.4, AC007384.1, AC007405.3, AC007493.2, AC007556.1, AC007563.2, AC007601.2, AC007610.2, AC007637.1, AC007639.1, AC007656.2, AC007663.3, AC007663.4, AC007686.2, AC007686.3,
AC007795.1, AC007834.1, AC007879.2, AC007881.2, AC007881.3, AC007923.4, AC007950.1, AC007950.2, AC007991.2, AC007991.3, AC008115.1, AC008115.3, AC008149.1, AC008280.3, AC008403.3, AC008406.3, AC008438.2, AC008443.4, AC008507.2, AC008522.1, AC008543.5, AC008572.1, AC008608.2, AC008622.2, AC008655.2,
AC008667.3, AC008667.4, AC008686.1, AC008700.1, AC008734.2, AC008735.2, AC008738.1, AC008758.2, AC008760.2, AC008763.1, AC008764.6, AC008764.7, AC008805.2, AC008808.2, AC008875.1, AC008897.2, AC008966.2, AC009053.2, AC009086.2, AC009088.1, AC009093.2, AC009097.4, AC009118.2, AC009120.2, AC009126.1,
AC009127.1, AC009133.2, AC009133.4, AC009159.1, AC009163.7, AC009271.1, AC009309.1, AC009320.1, AC009403.2, AC009486.1, AC009495.3, AC009509.2, AC009522.1, AC009542.1, AC009560.1, AC009570.1, AC009630.2, AC009686.1, AC009720.1, AC009812.1, AC009831.1, AC009902.3, AC009961.1, AC010105.1, AC010198.1,
AC010266.1, AC010271.2, AC010319.3, AC010319.5, AC010320.3, AC010333.3, AC010336.1, AC010424.3, AC010445.1, AC010451.2, AC010487.3, AC010504.1, AC010519.1, AC010542.2, AC010547.2, AC010632.1, AC010654.1, AC010719.1, AC010735.2, AC010761.2, AC010761.5, AC010761.6, AC010883.1, AC010894.3, AC010913.1,
AC010976.1, AC010980.1, AC010983.1, AC010997.2, AC010997.3, AC010997.5, AC011257.1, AC011352.1, AC011352.3, AC011374.1, AC011445.1, AC011445.2, AC011450.1, AC011455.1, AC011466.1, AC011466.3, AC011468.5, AC011471.2, AC011481.1, AC011484.1, AC011498.1, AC011500.3, AC011511.3, AC011516.1, AC011586.1,
AC011611.2, AC011726.3, AC011731.1, AC011747.2, AC011773.1, AC011815.1, AC011815.2, AC011816.2, AC011840.3, AC011939.2, AC011995.1, AC012073.1, AC012150.1, AC012157.2, AC012213.2, AC012213.4, AC012306.2, AC012313.7, AC012313.9, AC012358.3, AC012366.1, AC012368.1, AC012485.1, AC012508.2, AC012588.1,
AC012615.1, AC012676.3, AC013394.1, AC013546.1, AC013553.3, AC013565.3, AC013726.1, AC015712.1, AC015726.2, AC015795.1, AC015802.4, AC015813.1, AC015813.4, AC015818.2, AC015819.2, AC015849.2, AC015853.1, AC015912.3, AC016027.1, AC016257.1, AC016383.1, AC016405.2, AC016526.4, AC016700.3, AC016722.3,
AC016737.2, AC016738.1, AC016745.2, AC016773.1, AC016831.1, AC016831.5, AC016876.3, AC016907.2, AC017076.1, AC017083.1, AC017100.1, AC017104.3, AC018450.1, AC018645.3, AC018653.1, AC018653.3, AC018730.1, AC018761.2, AC018761.3, AC018926.2, AC019131.1, AC019197.1, AC020551.1, AC020558.1, AC020659.2,
AC020661.4, AC020743.1, AC020765.2, AC020900.1, AC020910.5, AC020922.4, AC020934.2, AC020978.4, AC020978.5, AC021016.3, AC021188.1, AC021242.3, AC021491.1, AC022007.1, AC022098.2, AC022098.4, AC022113.1, AC022146.2, AC022182.1, AC022182.2, AC022201.2, AC022364.1, AC022509.3, AC022509.4, AC022706.1,
AC022726.1, AC022762.2, AC022784.3, AC022784.6, AC022916.1, AC023034.2, AC023051.1, AC023310.4, AC023389.1, AC023469.2, AC023509.3, AC023510.1, AC023632.6, AC023790.2, AC024267.3, AC024267.6, AC024575.1, AC024610.2, AC024909.1, AC025031.4, AC025048.1, AC025165.5, AC025257.1, AC025262.1, AC025283.2,
AC025287.2, AC025437.4, AC025442.1, AC025465.4, AC025580.3, AC025754.1, AC025766.1, AC026108.1, AC026124.2, AC026191.1, AC026202.2, AC026202.3, AC026458.2, AC026523.1, AC026583.1, AC026691.1, AC026726.1, AC026770.1, AC026803.2, AC027031.2, AC027045.2, AC027088.1, AC027307.1, AC027644.3, AC027682.4,
AC027796.1, AC034102.3, AC034102.6, AC034206.1, AC034238.2, AC034238.3, AC034245.1, AC036214.2, AC040914.1, AC040934.1, AC044849.1, AC048341.2, AC048383.1, AC051619.6, AC051619.7, AC051619.8, AC053503.5, AC055811.1, AC060766.4, AC062004.1, AC064801.1, AC064805.1, AC064807.3, AC064836.3, AC067750.1,
AC067930.1, AC068025.1, AC068189.1, AC068205.2, AC068389.2, AC068418.1, AC068473.5, AC068492.1, AC068580.1, AC068643.1, AC068672.1, AC068724.1, AC068790.6, AC068831.6, AC068898.1, AC068987.2, AC069148.1, AC069185.1, AC069213.1, AC072062.1, AC073046.1, AC073050.1, AC073257.2, AC073263.2, AC073288.2,
AC073314.1, AC073389.1, AC073508.3, AC073517.1, AC073525.1, AC073655.2, AC073657.1, AC073842.2, AC073896.4, AC073957.1, AC074029.3, AC074032.1, AC074044.1, AC074050.2, AC074212.1, AC074237.1, AC074286.1, AC078802.1, AC078828.1, AC078846.1, AC078852.2, AC078880.4, AC078962.2, AC079171.1, AC079305.1,
AC079305.3, AC079414.3, AC079447.1, AC079610.1, AC079684.1, AC079834.2, AC080013.5, AC083843.2, AC083880.1, AC084024.3, AC084125.1, AC084291.1, AC084809.1, AC084864.1, AC087164.1, AC087190.2, AC087222.1, AC087239.1, AC087257.1, AC087276.2, AC087280.2, AC087289.2, AC087289.5, AC087388.1, AC087392.5,
AC087439.1, AC087500.2, AC087521.3, AC087623.2, AC087623.3, AC087683.2, AC087752.3, AC090115.1, AC090150.2, AC090340.1, AC090506.1, AC090527.3, AC090539.1, AC090559.2, AC090572.3, AC090587.2, AC090589.2, AC090607.5, AC090617.1, AC090630.1, AC090791.1, AC090826.2, AC090844.2, AC090948.2, AC091045.1,
AC091062.1, AC091132.2, AC091153.4, AC091212.1, AC091271.1, AC091564.2, AC091564.6, AC091730.1, AC091814.1, AC091965.4, AC092068.1, AC092068.2, AC092069.1, AC092112.1, AC092117.1, AC092119.2, AC092120.1, AC092125.1, AC092159.3, AC092171.4, AC092279.1, AC092295.1, AC092336.1, AC092422.1, AC092431.1,
AC092468.1, AC092720.1, AC092807.3, AC092839.2, AC092920.1, AC092944.1, AC092953.2, AC093010.2, AC093010.3, AC093152.1, AC093157.2, AC093249.2, AC093423.2, AC093484.2, AC093503.1, AC093503.2, AC093512.1, AC093865.1, AC093904.1, AC093916.1, AC095057.2, AC096536.2, AC096649.1, AC096745.2, AC096920.1,
AC097358.2, AC097639.1, AC097641.2, AC098614.1, AC098850.2, AC098868.1, AC098934.4, AC099063.1, AC099343.2, AC099508.1, AC099524.1, AC099541.1, AC099681.3, AC099786.1, AC099811.5, AC100778.1, AC100778.2, AC100778.3, AC100781.1, AC100793.2, AC100797.1, AC100830.2, AC100835.1, AC100843.1, AC100861.2,
AC103591.3, AC103681.2, AC103702.1, AC103724.3, AC103808.6, AC103925.1, AC103949.1, AC103952.1, AC104036.1, AC104118.1, AC104123.1, AC104187.1, AC104389.2, AC104389.5, AC104461.1, AC104472.1, AC104521.1, AC104564.2, AC104564.3, AC104640.1, AC104662.2, AC104695.4, AC104791.1, AC104794.2, AC104984.1,
AC104984.2, AC105020.6, AC105105.1, AC105105.3, AC105137.2, AC105206.1, AC105390.1, AC105935.1, AC106028.2, AC106028.5, AC106739.1, AC106874.1, AC107074.1, AC108058.1, AC108134.2, AC108134.3, AC108136.1, AC108142.1, AC108463.2, AC108693.2, AC108752.1, AC108868.2, AC109322.1, AC109347.2, AC109460.4,
AC110058.1, AC110285.6, AC110769.1, AC110769.2, AC111170.1, AC111170.2, AC111194.1, AC112219.1, AC112220.2, AC112236.2, AC112496.1, AC112721.2, AC112907.3, AC113192.3, AC114271.1, AC114488.3, AC114489.1, AC114803.1, AC114956.1, AC114956.3, AC115618.1, AC116021.1, AC116025.2, AC116036.2, AC116158.2,
AC116351.2, AC116366.1, AC117386.2, AC117394.2, AC117473.1, AC117498.1, AC118553.1, AC118658.1, AC118754.2, AC118755.2, AC119396.1, AC120024.1, AC120498.9, AC121338.1, AC121338.2, AC121761.2, AC121764.1, AC122688.2, AC123595.2, AC123912.1, AC124290.2, AC125494.1, AC125613.1, AC126118.1, AC126696.1,
AC126763.1, AC126773.6, AC127024.2, AC127459.1, AC127537.1, AC128687.2, AC128709.1, AC128709.3, AC129492.2, AC129510.2, AC130343.2, AC130371.1, AC131235.3, AC131649.1, AC131971.1, AC132872.1, AC132872.2, AC132872.3, AC133106.1, AC133550.3, AC133552.5, AC133961.1, AC134043.2, AC134349.1, AC134682.1,
AC134772.1, AC135012.1, AC135048.2, AC135048.3, AC135050.4, AC135050.5, AC135166.1, AC135178.4, AC135371.1, AC135782.2, AC135782.3, AC135803.1, AC136475.5, AC136475.7, AC137630.3, AC138057.1, AC138123.1, AC138207.4, AC139149.1, AC139530.1, AC140725.1, AC142472.1, AC145124.1, AC145207.2, AC145285.2,
AC145285.3, AC145285.6, AC148477.2, AC211433.2, AC211476.2, AC231533.1, AC233280.1, AC233992.1, AC233992.3, AC239799.1, AC239868.3, AC242426.2, AC242426.3, AC242842.1, AC243571.2, AC243585.2, AC243829.1, AC243960.1, AC243960.3, AC243967.3, AC244453.2, AC245014.1, AC245014.3, AC245052.1, AC245140.2,
AC246785.3, AC254629.1, AC254633.1, ACAA1, ACAA2, ACACA, ACAD10, ACAD11, ACAD8, ACAD9, ACADL, ACADM, ACADSB, ACADVL, ACAP2, ACAP3, ACAT1, ACAT2, ACBD3, ACBD4, ACBD5, ACBD7, ACCS, ACD, ACER2,
ACER3, ACHE, ACIN1, ACKR2, ACKR3, ACLY, ACO1, ACO2, ACOT11, ACOT13, ACOT7, ACOT8, ACOX1, ACOX3, ACOXL, ACOXL-AS1, ACP1, ACP2, ACP3, ACP5, ACP6, ACRBP, ACSBG1, ACSBG2, ACSF2,
ACSF3, ACSL1, ACSL3, ACSL4, ACSL5, ACSL6, ACSM3, ACSS1, ACSS2, ACTA2, ACTB, ACTE1P, ACTG1, ACTG1P25, ACTL6A, ACTL6B, ACTMAP, ACTN1, ACTN3, ACTN4, ACTR10, ACTR1A, ACTR1B, ACTR2, ACTR3,
ACTR3B, ACTR3C, ACTR5, ACTR6, ACTR8, ACTRT3, ACVR1, ACVR1B, ACVR1C, ACVR2A, ACVR2B, ACY1, ACY3, ACYP1, ACYP2, AD000671.3, ADA, ADA2, ADAM10, ADAM11, ADAM15, ADAM17, ADAM18, ADAM22, ADAM28,
ADAM29, ADAM8, ADAM9, ADAMTS1, ADAMTS10, ADAMTS13, ADAMTS14, ADAMTS17, ADAMTS3, ADAMTS6, ADAMTS7, ADAMTS7P4, ADAMTSL2, ADAMTSL4, ADAMTSL5, ADAP1, ADAP2, ADAR, ADARB1, ADARB2, ADAT1, ADAT2, ADAT3, ADCK1, ADCK2,
ADCK5, ADCY1, ADCY3, ADCY6, ADCY6-DT, ADCY7, ADD1, ADD2, ADD3, ADD3-AS1, ADGB, ADGB-DT, ADGRA2, ADGRA3, ADGRB2, ADGRB3, ADGRD1, ADGRE1, ADGRE2, ADGRE3, ADGRE5, ADGRF3, ADGRF5P1, ADGRG1, ADGRG7,
ADGRL1, ADGRL1-AS1, ADGRL2, ADGRV1, ADH5, ADH6, ADHFE1, ADI1, ADIPOR1, ADISSP, ADK, ADM, ADNP, ADNP-AS1, ADO, ADORA1, ADORA2A, ADORA3, ADPGK, ADPGK-AS1, ADPRH, ADPRHL1, ADPRM, ADPRS, ADRA1A,
ADRA1B, ADRA1D, ADRA2A, ADRA2B, ADRB1, ADRM1, ADSL, ADSS1, ADTRP, AEBP2, AEN, AF096876.1, AF111167.1, AF127936.1, AF129408.1, AF131216.4, AF213884.3, AF230666.1, AFAP1, AFAP1-AS1, AFDN, AFF1, AFF3, AFF4, AFF4-DT,
AFG1L, AFG2A, AFG2B, AFG3L1P, AFMID, AFTPH, AGA, AGAP1, AGAP2, AGAP2-AS1, AGAP3, AGBL2, AGBL3, AGBL5, AGBL5-AS1, AGFG1, AGFG2, AGGF1, AGK, AGK-DT, AGL, AGMAT, AGO1, AGO2, AGO3,
AGO4, AGPAT1, AGPAT2, AGPAT3, AGPAT4, AGPAT5, AGPS, AGPS-DT, AGRN, AGTPBP1, AHCTF1, AHCY, AHCYL1, AHCYL2, AHDC1, AHI1, AHI1-DT, AHNAK, AHR, AHRR, AHSA1, AHSA2P, AIDA, AIF1, AIFM1,
AIG1, AIM2, AIMP1, AIMP2, AIP, AIPL1, AIRIM, AJ003147.2, AJM1, AJUBA, AK2, AK4, AK5, AK6, AK7, AK8, AK9, AKAP1, AKAP1-DT, AKAP10, AKAP11, AKAP13, AKAP17A, AKAP19, AKAP2,
AKAP3, AKAP6, AKAP7, AKAP8, AKAP8L, AKAP9, AKIP1, AKIRIN1, AKIRIN2, AKNA, AKR1A1, AKR1B1, AKR1B15, AKR1C3, AKR1D1, AKR7A2, AKT1, AKT1S1, AKT2, AKT3, AKTIP, AL008635.1, AL008718.2, AL009181.1, AL020996.1,
AL020997.2, AL021878.2, AL022100.2, AL022157.1, AL022328.3, AL023803.3, AL023806.1, AL023881.1, AL024474.2, AL031056.1, AL031123.2, AL031432.3, AL031658.2, AL031665.2, AL031710.2, AL031733.2, AL031848.2, AL034374.1, AL034428.1, AL034548.1, AL035045.1, AL035420.3, AL035427.1, AL035541.1, AL035701.1,
AL049597.2, AL049780.2, AL049796.1, AL049874.3, AL050343.2, AL050403.2, AL078612.1, AL078645.1, AL080276.2, AL096828.3, AL109614.1, AL109811.4, AL109914.1, AL109945.1, AL109976.1, AL117336.1, AL117378.2, AL121672.1, AL121761.1, AL121829.2, AL121845.4, AL121892.1, AL121904.1, AL121906.1, AL121944.1,
AL121985.1, AL122008.1, AL132801.1, AL132857.1, AL133268.3, AL133346.1, AL133396.2, AL133406.3, AL133410.2, AL133467.2, AL133551.1, AL135786.2, AL135818.1, AL135878.1, AL135905.1, AL135923.1, AL136090.1, AL136115.1, AL136115.2, AL136131.3, AL136141.1, AL136146.2, AL136172.1, AL136301.1, AL136307.1,
AL136309.4, AL136361.1, AL136368.1, AL136531.1, AL136982.7, AL136985.2, AL137009.1, AL137060.3, AL137071.1, AL137078.2, AL137784.2, AL137802.2, AL137856.1, AL138762.1, AL138767.1, AL138812.1, AL138831.1, AL138831.2, AL138899.1, AL138963.4, AL138966.2, AL138995.1, AL139035.1, AL139099.4, AL139118.1,
AL139241.1, AL139286.2, AL139288.1, AL139384.2, AL139412.1, AL139424.1, AL139807.1, AL157392.3, AL157400.5, AL157700.1, AL157786.1, AL157813.1, AL157871.5, AL157888.1, AL157937.1, AL158055.1, AL158071.4, AL158151.4, AL158207.2, AL158211.2, AL158211.3, AL158801.3, AL158817.1, AL158832.1, AL158835.2,
AL160004.1, AL160291.1, AL160313.1, AL160408.2, AL160408.3, AL160411.1, AL161457.1, AL161638.2, AL161640.1, AL161668.1, AL161729.1, AL161729.2, AL161772.1, AL161785.3, AL161937.1, AL162171.1, AL162231.2, AL162258.2, AL162311.3, AL162591.2, AL162595.2, AL162713.1, AL163953.1, AL353150.1, AL353152.1,
AL353622.2, AL353708.1, AL353708.3, AL353732.1, AL353740.1, AL353771.1, AL353801.3, AL354707.1, AL354813.1, AL354892.1, AL354919.2, AL354956.1, AL355001.2, AL355076.2, AL355297.2, AL355300.1, AL355306.2, AL355472.2, AL355482.1, AL355483.1, AL355490.2, AL355581.1, AL355803.1, AL355994.3, AL356441.1,
AL356488.2, AL356489.1, AL356859.1, AL357033.1, AL357033.3, AL357054.4, AL357078.1, AL357127.1, AL357140.2, AL357314.1, AL358472.3, AL358472.4, AL358473.1, AL358613.2, AL358781.1, AL358790.1, AL358933.1, AL358937.1, AL359182.1, AL359258.2, AL359317.1, AL359397.1, AL359636.1, AL359710.1, AL359711.2,
AL359764.1, AL359878.1, AL359915.1, AL360012.1, AL360182.2, AL360268.1, AL360270.3, AL365181.4, AL365203.2, AL365273.1, AL365295.1, AL365436.2, AL390066.1, AL390294.1, AL390816.1, AL390816.2, AL390860.1, AL390866.1, AL391069.3, AL391262.1, AL391863.1, AL391863.2, AL392046.1, AL392172.1, AL442067.1,
AL442128.2, AL442638.1, AL445190.1, AL445490.1, AL445645.1, AL445649.1, AL445685.1, AL449266.1, AL449423.1, AL450267.1, AL450344.3, AL450468.1, AL450468.2, AL450992.1, AL451007.2, AL451085.1, AL451137.2, AL512288.1, AL512380.2, AL512408.1, AL512506.1, AL512598.1, AL512604.3, AL512625.2, AL512643.1,
AL513211.1, AL513314.1, AL513320.1, AL583722.2, AL589745.2, AL589843.1, AL590378.1, AL590408.1, AL590705.1, AL590787.1, AL590867.1, AL591441.2, AL591845.1, AL592078.1, AL592166.1, AL592494.2, AL596087.3, AL596094.1, AL627171.1, AL645465.1, AL645608.1, AL645608.8, AL645924.1, AL645939.4, AL645941.1,
AL645941.3, AL662844.4, AL663074.1, AL672277.1, AL683887.1, AL691403.2, AL691432.2, AL731577.2, AL732292.2, AL732314.6, AL807740.1, AL844908.2, ALAD, ALAS1, ALCAM, ALDH16A1, ALDH18A1, ALDH1A2, ALDH1A3-AS1, ALDH1B1, ALDH1L1, ALDH1L2, ALDH3A1, ALDH3A2, ALDH3B1,
ALDH4A1, ALDH5A1, ALDH6A1, ALDH7A1, ALDH9A1, ALDOA, ALDOC, ALG1, ALG10, ALG10B, ALG11, ALG13, ALG14, ALG1L10P, ALG1L2, ALG1L9P, ALG2, ALG3, ALG5, ALG6, ALG8, ALG9, ALKBH1, ALKBH2, ALKBH3,
ALKBH3-AS1, ALKBH4, ALKBH5, ALKBH6, ALKBH7, ALKBH8, ALLC, ALMS1, ALOX12B, ALOX12P2, ALOX15, ALOX5, ALOX5AP, ALOXE3, ALPK1, ALPL, ALS2, ALYREF, AMACR, AMBP, AMBRA1, AMD1, AMDHD1, AMDHD2, AMER1,
AMER3, AMFR, AMH, AMIGO2, AMMECR1L, AMN, AMN1, AMN1-AS1, AMOT, AMOTL1, AMOTL2, AMPD1, AMPD2, AMPD3, AMPH, AMZ2, AMZ2P1, ANAPC1, ANAPC10, ANAPC11, ANAPC13, ANAPC15, ANAPC16, ANAPC2, ANAPC4,
ANAPC5, ANAPC7, ANG, ANGEL1, ANGEL2, ANGPT1, ANGPTL4, ANGPTL6, ANK1, ANK2, ANK3, ANKAR, ANKDD1A, ANKEF1, ANKFY1, ANKH, ANKHD1, ANKHD1-DT, ANKHD1-EIF4EBP3, ANKIB1, ANKLE1, ANKLE2, ANKMY1, ANKMY2, ANKRA2,
ANKRD10, ANKRD11, ANKRD11-AS2, ANKRD12, ANKRD13A, ANKRD13B, ANKRD13C, ANKRD13C-DT, ANKRD13D, ANKRD16, ANKRD17, ANKRD17-DT, ANKRD18B, ANKRD19P, ANKRD2, ANKRD20A11P, ANKRD20A5P, ANKRD20A8P, ANKRD22, ANKRD23, ANKRD24, ANKRD26, ANKRD27, ANKRD28, ANKRD31,
ANKRD33B, ANKRD33BP1, ANKRD34A, ANKRD34C-AS1, ANKRD35, ANKRD36, ANKRD36B, ANKRD36BP2, ANKRD36C, ANKRD37, ANKRD39, ANKRD40, ANKRD42, ANKRD42-DT, ANKRD44, ANKRD44-AS1, ANKRD46, ANKRD49, ANKRD52, ANKRD53, ANKRD54, ANKRD55-AS1, ANKRD6, ANKRD62, ANKRD7,
ANKRD9, ANKS1A, ANKS1B, ANKS3, ANKS6, ANKUB1, ANKZF1, ANLN, ANO10, ANO3, ANO6, ANO7, ANO8, ANP32A, ANP32AP1, ANP32B, ANP32E, ANPEP, ANTKMT, ANTXR1, ANTXR2, ANTXRL, ANXA11, ANXA2, ANXA2R,
ANXA2R-AS1, ANXA3, ANXA4, ANXA5, ANXA6, AOAH, AOC3, AOPEP, AOX1, AP000317.1, AP000347.2, AP000350.5, AP000424.2, AP000640.1, AP000692.2, AP000757.2, AP000769.2, AP000777.2, AP000781.1, AP000786.1, AP000808.1, AP000892.1, AP000894.4, AP000911.1, AP000936.1,
AP000944.1, AP001046.1, AP001062.2, AP001107.3, AP001107.5, AP001160.2, AP001160.3, AP001172.1, AP001178.1, AP001180.2, AP001189.4, AP001189.5, AP001267.1, AP001267.2, AP001267.4, AP001269.4, AP001363.2, AP001412.1, AP001432.1, AP001437.1, AP001453.1, AP001469.3, AP001496.1, AP001496.2, AP001596.1,
AP001619.1, AP001625.2, AP001972.4, AP002358.1, AP002433.1, AP002478.2, AP002770.1, AP002856.3, AP003027.1, AP003031.1, AP003064.1, AP003064.2, AP003068.1, AP003068.3, AP003071.1, AP003119.1, AP003119.3, AP003392.4, AP003419.2, AP003419.3, AP003472.2, AP003680.1, AP003900.1, AP004609.3, AP005131.2,
AP005264.4, AP005329.3, AP005432.1, AP005482.2, AP005899.1, AP006259.1, AP006287.2, AP1AR, AP1B1, AP1G1, AP1G2, AP1M1, AP1S1, AP1S2, AP1S3, AP2A1, AP2A2, AP2B1, AP2M1, AP2S1, AP3B1, AP3B2, AP3D1, AP3M1, AP3M2,
AP3S1, AP3S2, AP4B1, AP4E1, AP4M1, AP4S1, AP5M1, AP5S1, AP5Z1, APAF1, APBA1, APBA2, APBA3, APBB1, APBB1IP, APBB2, APBB3, APC, APC2, APEH, APELA, APEX1, APEX2, APH1A, APH1B,
API5, APIP, APLF, APLP2, APMAP, APOB, APOBEC3B, APOBEC3C, APOBEC3D, APOBEC3F, APOBEC3G, APOBEC3H, APOBEC4, APOBR, APOE, APOL1, APOL2, APOL3, APOL6, APOLD1, APOM, APOO, APOOL, APP, APP-DT,
APPBP2, APPL1, APPL2, APRT, APTR, APTX, AQP11, AQP3, AQP6, AQP7, AQR, ARAF, ARAP1, ARAP2, ARAP2-AS1, ARB2A, ARC, ARCN1, AREG, AREL1, ARF1, ARF3, ARF4, ARF5, ARF6,
ARFGAP1, ARFGAP2, ARFGAP3, ARFGEF1, ARFGEF1-DT, ARFGEF2, ARFIP1, ARFIP2, ARFRP1, ARG2, ARGLU1, ARHGAP1, ARHGAP10, ARHGAP11A, ARHGAP11B-DT, ARHGAP12, ARHGAP15, ARHGAP17, ARHGAP18, ARHGAP19, ARHGAP19-SLIT1, ARHGAP21, ARHGAP22, ARHGAP23, ARHGAP24,
ARHGAP25, ARHGAP26, ARHGAP27, ARHGAP28, ARHGAP29, ARHGAP30, ARHGAP31, ARHGAP31-AS1, ARHGAP32, ARHGAP33, ARHGAP35, ARHGAP4, ARHGAP40, ARHGAP42, ARHGAP42-AS1, ARHGAP44, ARHGAP45, ARHGAP5, ARHGAP6, ARHGAP9, ARHGDIA, ARHGDIB, ARHGEF1, ARHGEF10, ARHGEF11,
ARHGEF12, ARHGEF17, ARHGEF18, ARHGEF19, ARHGEF2, ARHGEF2-AS2, ARHGEF25, ARHGEF26, ARHGEF26-AS1, ARHGEF28, ARHGEF3, ARHGEF37, ARHGEF38, ARHGEF39, ARHGEF4, ARHGEF4-AS1, ARHGEF5, ARHGEF6, ARHGEF7, ARHGEF9, ARID1A, ARID1B, ARID2, ARID3A, ARID3B,
ARID3C, ARID4A, ARID4B, ARID5A, ARID5B, ARIH1, ARIH2, ARIH2OS, ARK2N, ARL1, ARL10, ARL11, ARL13B, ARL14, ARL14EP, ARL14EPL, ARL15, ARL16, ARL2, ARL2-SNX15, ARL2BP, ARL2BPP10, ARL3, ARL4A, ARL4C,
ARL4D, ARL5A, ARL5AP3, ARL5B, ARL5C, ARL6, ARL6IP1, ARL6IP4, ARL6IP5, ARL6IP6, ARL8A, ARL8B, ARLN, ARMC1, ARMC10, ARMC12, ARMC2, ARMC3, ARMC5, ARMC6, ARMC7, ARMC8, ARMC9, ARMCX2, ARMCX3,
ARMCX4, ARMCX5, ARMCX5-GPRASP2, ARMCX6, ARMH1, ARMH3, ARMH4, ARNT, ARNT2, ARNT2-AS3, ARNT2-DT, ARPC1A, ARPC1B, ARPC2, ARPC3, ARPC4, ARPC4-TTLL3, ARPC5, ARPC5L, ARPP19, ARPP21, ARRB2, ARRDC1, ARRDC1-AS1, ARRDC2,
ARRDC3, ARRDC3-AS1, ARRDC4, ARSA, ARSB, ARSD, ARSG, ARSI, ARSK, ART3, ARTN, ARV1, ARVCF, ASAH1, ASAH2B, ASAP1, ASAP2, ASAP3, ASB1, ASB13, ASB15-AS1, ASB16, ASB16-AS1, ASB2, ASB5,
ASB6, ASB7, ASB8, ASCC2, ASCC3, ASF1A, ASF1B, ASGR1, ASH1L, ASH2L, ASIC1, ASIC3, ASL, ASNS, ASNSD1, ASPH, ASPHD1, ASPHD2, ASPM, ASPSCR1, ASTE1, ASTL, ASTN2, ASXL1, ASXL2,
ATAD1, ATAD2, ATAD2B, ATAD3A, ATAD3B, ATAD5, ATAT1, ATCAY, ATE1, ATF1, ATF2, ATF3, ATF4, ATF5, ATF6, ATF6-DT, ATF6B, ATF7, ATF7-NPFF, ATF7IP, ATF7IP2, ATG10, ATG101, ATG12, ATG13,
ATG14, ATG16L1, ATG16L2, ATG2A, ATG3, ATG4A, ATG4B, ATG4C, ATG4D, ATG5, ATG7, ATG9A, ATG9B, ATIC, ATL1, ATL2, ATL3, ATM, ATMIN, ATN1, ATOH8, ATOSA, ATOSB, ATOX1, ATP10A,
ATP10B, ATP10D, ATP11A, ATP11B, ATP11C, ATP12A, ATP13A1, ATP13A2, ATP13A3, ATP13A4, ATP1A1, ATP1A1-AS1, ATP1A3, ATP1B1, ATP1B3, ATP23, ATP2A1, ATP2A2, ATP2A3, ATP2B1, ATP2B1-AS1, ATP2B4, ATP2C1, ATP5F1A, ATP5F1B,
ATP5F1C, ATP5F1D, ATP5F1E, ATP5IF1, ATP5MC1, ATP5MC2, ATP5MC3, ATP5ME, ATP5MF, ATP5MF-PTCD1, ATP5MG, ATP5MJ, ATP5MK, ATP5PB, ATP5PD, ATP5PDP1, ATP5PF, ATP5PFP2, ATP5PFP4, ATP5PO, ATP6AP1, ATP6AP1-DT, ATP6AP2, ATP6V0A1, ATP6V0A2,
ATP6V0B, ATP6V0C, ATP6V0D1, ATP6V0D1-DT, ATP6V0D2, ATP6V0E1, ATP6V0E2, ATP6V0E2-AS1, ATP6V1A, ATP6V1B1-AS1, ATP6V1B2, ATP6V1C1, ATP6V1D, ATP6V1E1, ATP6V1E2, ATP6V1G1P2, ATP6V1G1P5, ATP6V1G2, ATP6V1G2-DDX39B, ATP6V1H, ATP7A, ATP7B, ATP8A1, ATP8B1-AS1, ATP8B2,
ATP8B3, ATP8B4, ATP8B5P, ATP9B, ATPAF1, ATPAF2, ATPSCKMT, ATR, ATRAID, ATRN, ATRNL1, ATRX, ATXN1, ATXN10, ATXN1L, ATXN2, ATXN2-AS, ATXN2L, ATXN3, ATXN7, ATXN7L1, ATXN7L2, ATXN7L3, ATXN7L3-AS1, AUH,
AUNIP, AUP1, AURKA, AURKAIP1, AURKB, AUTS2, AVEN, AVL9, AVPI1, AXDND1, AXIN1, AXIN2, AZGP1P1, AZGP1P2, AZI2, AZIN1, AZIN2, B2M, B3GALNT1, B3GALNT2, B3GALT4, B3GALT6, B3GALT9, B3GAT2, B3GAT3,
B3GLCT, B3GNT2, B3GNT4, B3GNT5, B3GNT7, B3GNT9, B4GALNT1, B4GALT1, B4GALT1-AS1, B4GALT2, B4GALT3, B4GALT4, B4GALT5, B4GALT6, B4GALT7, B4GAT1, B4GAT1-DT, B9D1, B9D2, BABAM1, BABAM2, BACC1, BACE2, BACH2, BAD,
BAG1, BAG2, BAG3, BAG4, BAG5, BAG6, BAHCC1, BAHD1, BAIAP2, BAIAP2-DT, BAIAP2L1, BAIAP3, BAK1, BAMBI, BANF1, BANK1, BANP, BAP1, BARD1, BARHL1, BARX2, BASP1, BASP1-AS1, BATF, BATF2,
BATF3, BAX, BAZ1A-AS1, BAZ1B, BAZ2A, BAZ2B, BBC3, BBIP1, BBLN, BBOF1, BBOX1, BBS1, BBS10, BBS12, BBS2, BBS4, BBS5, BBS7, BBS7-DT, BBS9, BBX, BCAN, BCAN-AS2, BCAP29, BCAP31,
BCAR3, BCAS2, BCAS3, BCAS3-AS1, BCAS4, BCAT2, BCCIP, BCDIN3D, BCDIN3D-AS1, BCKDHA, BCKDHB, BCKDK, BCL11A, BCL11B, BCL2, BCL2A1, BCL2L1, BCL2L1-AS1, BCL2L11, BCL2L12, BCL2L13, BCL2L14, BCL2L2, BCL2L2-PABPN1, BCL3,
BCL6, BCL6B, BCL7A, BCL7B, BCL7C, BCL9, BCL9L, BCLAF1, BCLAF3, BCO2, BCOR, BCORL1, BCRP2, BCS1L, BCYRN1, BDH1, BDH2, BDNF, BDNF-AS, BDP1, BEAN1, BECN1, BEND3, BEND4, BEND5,
BEND6, BEST2, BEST3, BET1, BET1L, BEX5, BFAR, BFSP1, BFSP2, BHLHA15, BHLHE22, BHLHE22-AS1, BHLHE40, BHLHE40-AS1, BHLHE41, BICD1, BICD1-AS1, BICD2, BICDL1, BICDL2, BICRA, BICRA-AS2, BICRAL, BID, BIN1,
BIN2, BIN3, BIRC2, BIRC3, BIRC5, BIRC6, BISPR, BIVM, BKGD, BLCAP, BLK, BLM, BLMH, BLNK, BLOC1S1, BLOC1S2, BLOC1S3, BLOC1S5, BLOC1S5-TXNDC5, BLOC1S6, BLTP1, BLTP2, BLTP3A, BLTP3B, BLTP3B-DT,
BLVRA, BLVRB, BLZF1, BMAL1, BMAL2, BMERB1, BMF, BMI1, BMP1, BMP2, BMP2K, BMP2K-DT, BMP4, BMP6, BMP8A, BMP8B, BMPER, BMPR1A, BMPR1B, BMS1, BMS1P1, BMS1P4, BMS1P4-AGAP5, BNC1, BNC2,
BNIP1, BNIP2, BNIP3, BNIP3P10, BNIP3P15, BNIP3P19, BNIP3P23, BNIP5, BNIPL, BOD1, BOD1L1, BOLA1, BOLA3, BOLA3-DT, BOLL, BOP1, BORA, BORCS5, BORCS7, BORCS8, BPGM, BPHL, BPNT1, BPNT2, BPTF,
BRAF, BRAP, BRAT1, BRCA1, BRCA2, BRCC3, BRD1, BRD10, BRD2, BRD3, BRD3OS, BRD4, BRD7, BRD8, BRD9, BRF1, BRF2, BRI3, BRI3BP, BRICD5, BRINP2, BRINP3, BRINP3-DT, BRIX1, BRK1,
BRME1, BRMS1, BRMS1L, BROX, BRPF1, BRPF3, BRSK1, BRSK2, BRWD1, BRWD3, BSCL2, BSDC1, BSG, BSN, BSN-DT, BSPRY, BST2, BSX, BTAF1, BTBD1, BTBD10, BTBD19, BTBD2, BTBD3, BTBD3-AS1,
BTBD6, BTBD7, BTBD8, BTBD9, BTD, BTF3, BTF3L4, BTG1, BTG2, BTG2-DT, BTG3, BTG3-AS1, BTG4, BTK, BTLA, BTN2A1, BTN2A2, BTN2A3P, BTN3A1, BTN3A2, BTN3A3, BTNL12P, BTNL8, BTNL9, BTRC,
BUB1, BUB1B, BUB3, BUD13, BUD13-DT, BUD23, BUD31, BX284668.6, BX323046.1, BYSL, BZW1, BZW1-AS1, BZW2, C10orf143, C10orf55, C10orf88, C10orf88B, C10orf95-AS1, C11orf24, C11orf52, C11orf58, C11orf65, C11orf68, C11orf71, C11orf91,
C11orf96, C11orf97, C11orf98, C11orf98P3, C12orf42, C12orf43, C12orf57, C12orf60, C12orf74, C12orf75, C12orf75-AS1, C12orf76, C14orf119, C14orf93, C15orf40, C15orf61, C15orf62, C16orf46, C16orf54, C16orf86, C16orf95, C16orf95-DT, C17orf100, C17orf107, C17orf113,
C17orf114, C17orf58, C17orf67, C17orf75, C18orf32, C18orf54, C19orf12, C19orf25, C19orf38, C19orf44, C19orf47, C19orf48P, C19orf53, C19orf73, C1D, C1GALT1, C1GALT1C1, C1GALT1C1L, C1orf105, C1orf159, C1orf167, C1orf174, C1orf21, C1orf21-DT, C1orf220,
C1orf35, C1orf50, C1orf50-AS1, C1orf52, C1orf53, C1orf56, C1orf74, C1QBP, C1QL1, C1QL3, C1QL4, C1QTNF1, C1QTNF6, C1R, C1RL, C1RL-AS1, C2, C20orf203, C20orf204, C20orf96, C21orf58, C21orf91, C21orf91-OT1, C22orf23, C22orf39
